Gene list: NB1
Species: Homo sapiens
Database: Harmonizome dataset CCLE Cell Line Gene Mutation Profiles
Description: A immortal human adrenal gland-derived cell line cell that has the characteristics: Human cell line derived from neuroblastoma. Dibuty-cAMP (1 mM) induces differentiation. TKG0486(Deposited from Tohoku Univ.). (Cell Line Ontology, CLO_0051419)
Set type: cell line
Association: gene-cell line associations by mutation of gene in cell line
Measurement: gene mutation by hybrid capture sequencing

Genes (112):
- ASTN1 (astrotactin 1)
- PCM1 (pericentriolar material 1)
- ADGRG4 (adhesion G protein-coupled receptor G4)
- FN1 (fibronectin 1)
- GAB1 (GRB2 associated binding protein 1)
- CTBP2 (C-terminal binding protein 2)
- EXT1 (exostosin glycosyltransferase 1)
- GUCY2C (guanylate cyclase 2C)
- AAK1 (AP2 associated kinase 1)
- JAG2 (jagged canonical Notch ligand 2)
- DYRK1A (dual specificity tyrosine phosphorylation regulated kinase 1A)
- ADAMTSL3 (ADAMTS like 3)
- KMT2A (lysine methyltransferase 2A)
- CDK11B (cyclin dependent kinase 11B)
- PDE4DIP (phosphodiesterase 4D interacting protein)
- VEGFC (vascular endothelial growth factor C)
- LETM2 (leucine zipper and EF-hand containing transmembrane protein 2)
- HNF1A (HNF1 homeobox A)
- RPS6KA5 (ribosomal protein S6 kinase A5)
- NEK4 (NIMA related kinase 4)
- TTN (titin)
- SORL1 (sortilin related receptor 1)
- ETV1 (ETS variant transcription factor 1)
- EIF2AK3 (eukaryotic translation initiation factor 2 alpha kinase 3)
- SP140 (SP140 nuclear body protein)
- ILK (integrin linked kinase)
- BCL3 (BCL3 transcription coactivator)
- DOCK3 (dedicator of cytokinesis 3)
- DDR2 (discoidin domain receptor tyrosine kinase 2)
- MEF2A (myocyte enhancer factor 2A)
- CHIC2 (cysteine rich hydrophobic domain 2)
- TGFB2 (transforming growth factor beta 2)
- MAML3 (mastermind like transcriptional coactivator 3)
- RIPK1 (receptor interacting serine/threonine kinase 1)
- ADAM28 (ADAM metallopeptidase domain 28)
- FLT4 (fms related receptor tyrosine kinase 4)
- MAPKAPK3 (MAPK activated protein kinase 3)
- INPP5D (inositol polyphosphate-5-phosphatase D)
- TLK1 (tousled like kinase 1)
- WNK2 (WNK lysine deficient protein kinase 2)
- MYO3A (myosin IIIA)
- TLE1 (TLE family member 1, transcriptional corepressor)
- TIE1 (tyrosine kinase with immunoglobulin like and EGF like domains 1)
- MAP3K14 (mitogen-activated protein kinase kinase kinase 14)
- CNTN6 (contactin 6)
- CAMK2D (calcium/calmodulin dependent protein kinase II delta)
- GRIA3 (glutamate ionotropic receptor AMPA type subunit 3)
- SMAD4 (SMAD family member 4)
- EIF2B5 (eukaryotic translation initiation factor 2B subunit epsilon)
- NPR1 (natriuretic peptide receptor 1)
- NPRL2 (NPR2 like, GATOR1 complex subunit)
- FLI1 (Fli-1 proto-oncogene, ETS transcription factor)
- FLNA (filamin A)
- CACNB2 (calcium voltage-gated channel auxiliary subunit beta 2)
- PI4KA (phosphatidylinositol 4-kinase alpha)
- ARHGEF12 (Rho guanine nucleotide exchange factor 12)
- CDC42BPG (CDC42 binding protein kinase gamma)
- CLTCL1 (clathrin heavy chain like 1)
- FGFR3 (fibroblast growth factor receptor 3)
- NCAM1 (neural cell adhesion molecule 1)
- PTK7 (protein tyrosine kinase 7 (inactive))
- CARS1 (cysteinyl-tRNA synthetase 1)
- OR4E2 (olfactory receptor family 4 subfamily E member 2)
- RHPN2 (rhophilin Rho GTPase binding protein 2)
- MYO3B (myosin IIIB)
- HIF1A (hypoxia inducible factor 1 subunit alpha)
- TEC (tec protein tyrosine kinase)
- AURKC (aurora kinase C)
- MAP2K6 (mitogen-activated protein kinase kinase 6)
- PPP2CA (protein phosphatase 2 catalytic subunit alpha)
- STK25 (serine/threonine kinase 25)
- RGL3 (ral guanine nucleotide dissociation stimulator like 3)
- FGFR1 (fibroblast growth factor receptor 1)
- STK31 (serine/threonine kinase 31)
- DACH1 (dachshund family transcription factor 1)
- EPHA6 (EPH receptor A6)
- CTNNA2 (catenin alpha 2)
- FOXP1 (forkhead box P1)
- ITPR2 (inositol 1,4,5-trisphosphate receptor type 2)
- KDM5A (lysine demethylase 5A)
- PAX3 (paired box 3)
- FEV (FEV transcription factor, ETS family member)
- PLK2 (polo like kinase 2)
- MAML2 (mastermind like transcriptional coactivator 2)
- STK36 (serine/threonine kinase 36)
- GRB7 (growth factor receptor bound protein 7)
- ERBB3 (erb-b2 receptor tyrosine kinase 3)
- CEP43 (centrosomal protein 43)
- AKAP12 (A-kinase anchoring protein 12)
- ATP11A (ATPase phospholipid transporting 11A)
- NTRK2 (neurotrophic receptor tyrosine kinase 2)
- KLK7 (kallikrein related peptidase 7)
- CYB5R4 (cytochrome b5 reductase 4)
- LATS2 (large tumor suppressor kinase 2)
- WEE2 (WEE2 oocyte meiosis inhibiting kinase)
- ERG (ETS transcription factor ERG)
- FMO4 (flavin containing dimethylaniline monoxygenase 4)
- POU5F1B (POU class 5 homeobox 1B)
- PIK3C2A (phosphatidylinositol-4-phosphate 3-kinase catalytic subunit type 2 alpha)
- FNBP1 (formin binding protein 1)
- CAMK2G (calcium/calmodulin dependent protein kinase II gamma)
- INSR (insulin receptor)
- MAP3K1 (mitogen-activated protein kinase kinase kinase 1)
- RABEP1 (rabaptin, RAB GTPase binding effector protein 1)
- PRKDC (protein kinase, DNA-activated, catalytic subunit)
- PKN2 (protein kinase N2)
- MYLK (myosin light chain kinase)
- TAF1 (TATA-box binding protein associated factor 1)
- TG (thyroglobulin)
- CARD14 (caspase recruitment domain family member 14)
- NOTCH4 (notch receptor 4)
- NR1H2 (nuclear receptor subfamily 1 group H member 2)
